brood size variant
Caenorhabditis elegans, WormBase phenotype annotations

The number of offspring produced is altered compared to that of control animals.

Identifier: WBPhenotype:0000673
Parent terms: is a hermaphrodite fertility variant
Child terms with annotated genes: reduced brood size (1307)
Further genes annotated only to more specific terms: 1297

Genes whose perturbation gives this phenotype (28):
- immt-2 (MICOS complex subunit MIC60-2): (allele) WBPaper00038057
- ipp-5 (inositol-polyphosphate 5-phosphatase;putative type I inositol 1,4,5-trisphosphate 5-phosphatase): (RNAi) WBPaper00026850
- egli-1 (Transmembrane protein 41 homolog): (allele) WBPaper00058949
- prdx-3 (putative peroxiredoxin prdx-3): (RNAi) WBPaper00042452
- phm-2 (Pharyngeal muscle protein 2): (allele) WBPaper00038523
- cav-2 (Caveolin-2): (allele) WB:WBVar00249442
- endu-2 (EndoU domain-containing protein): (allele) WBPaper00055032
- bre-2 (Beta-1,3-galactosyltransferase bre-2;Hexosyltransferase): (allele) WBPaper00004264
- fhod-1 (FH1/FH2 domain-containing protein 3;FH1/FH2 domain-containing protein 3-like;Formin HOmology Domain): (allele) WBPaper00050308
- bre-1 (GDP-mannose 4,6 dehydratase 1): (allele) WBPaper00004264
- tax-6 (Serine/threonine-protein phosphatase 2B catalytic subunit): (allele) WBPaper00031862
- bre-4 (Beta-1,4-N-acetylgalactosaminyltransferase bre-4): (allele) WBPaper00004264
- oef-1 (C2H2-type domain-containing protein): (allele) WBPaper00053382
- ife-4 (Eukaryotic translation initiation factor 4E-4): (allele) WB:WBVar00249714
- cnb-1 (EF-hand domain-containing protein;Protein phosphatase 2B regulatory subunit cnb-1): (allele) WBPaper00031862
- pek-1 (Eukaryotic translation initiation factor 2-alpha kinase pek-1): (allele) WB:WBVar00249664
- dyf-13 (Intraflagellar transport protein 56 homolog): (allele) WB:WBVar00089147
- tra-3 (Calpain-5): (allele) WB:WBVar00144752
- paqr-2 (Adiponectin receptor protein): (allele) WBPaper00044247
- bre-3 (Beta-1,4-mannosyltransferase bre-3): (allele) WBPaper00004264
- lfe-2 (Inositol-trisphosphate 3-kinase homolog): (RNAi) WBPaper00026850
- rog-1 (IRS-type PTB domain-containing protein): (RNAi) WBPaper00029182
- daf-2 (Insulin-like receptor subunit beta;Protein kinase domain-containing protein;receptor protein-tyrosine kinase): (allele) WBPaper00001837
- asp-1 (Aspartic protease 1): (allele) WB:WBVar00249698
- car-1 (Protein LSM14 homolog car-1): (RNAi) WBPaper00026857
- gpx-1 (Glutathione peroxidase 1): (RNAi) WBPaper00040287
- pam-1 (Puromycin-sensitive aminopeptidase): (allele) WBPaper00053382
- apa-2 (AP-2 complex subunit alpha): (allele) WBPaper00042286
